Organism: Homo sapiens
Source: Enrichr library BioPlanet 2019
Set type: genes taking part in a curated pathway
Resource: https://tripod.nih.gov/bioplanet/

Genes (74):
- ACTA1 (actin alpha 1, skeletal muscle)
- ACTA2 (actin alpha 2, smooth muscle)
- ACTB (actin beta)
- ACTC1 (actin alpha cardiac muscle 1)
- ACTG1 (actin gamma 1)
- ACTG2 (actin gamma 2, smooth muscle)
- AKT1 (AKT serine/threonine kinase 1)
- AKT2 (AKT serine/threonine kinase 2)
- AKT3 (AKT serine/threonine kinase 3)
- ARR3 (arrestin 3)
- FZD4 (frizzled class receptor 4)
- GRK1 (G protein-coupled receptor kinase 1)
- GRK4 (G protein-coupled receptor kinase 4)
- GRK5 (G protein-coupled receptor kinase 5)
- GRK6 (G protein-coupled receptor kinase 6)
- GRK7 (G protein-coupled receptor kinase 7)
- MAP2K1 (mitogen-activated protein kinase kinase 1)
- MAP2K2 (mitogen-activated protein kinase kinase 2)
- MAP2K3 (mitogen-activated protein kinase kinase 3)
- MAP2K4 (mitogen-activated protein kinase kinase 4)
- MAP2K5 (mitogen-activated protein kinase kinase 5)
- MAP2K6 (mitogen-activated protein kinase kinase 6)
- MAP3K1 (mitogen-activated protein kinase kinase kinase 1)
- MAP3K2 (mitogen-activated protein kinase kinase kinase 2)
- MAP3K3 (mitogen-activated protein kinase kinase kinase 3)
- MAP3K4 (mitogen-activated protein kinase kinase kinase 4)
- MAP3K5 (mitogen-activated protein kinase kinase kinase 5)
- MAPK1 (mitogen-activated protein kinase 1)
- MAPK10 (mitogen-activated protein kinase 10)
- MAPK11 (mitogen-activated protein kinase 11)
- MAPK12 (mitogen-activated protein kinase 12)
- MAPK13 (mitogen-activated protein kinase 13)
- MAPK14 (mitogen-activated protein kinase 14)
- MAPK15 (mitogen-activated protein kinase 15)
- MAPK3 (mitogen-activated protein kinase 3)
- MAPK4 (mitogen-activated protein kinase 4)
- MAPK6 (mitogen-activated protein kinase 6)
- MAPK7 (mitogen-activated protein kinase 7)
- MAPK8 (mitogen-activated protein kinase 8)
- MAPK9 (mitogen-activated protein kinase 9)
- MDM2 (MDM2 proto-oncogene)
- NFKB1 (nuclear factor kappa B subunit 1)
- NFKB2 (nuclear factor kappa B subunit 2)
- NFKBIA (NFKB inhibitor alpha)
- PDE10A (phosphodiesterase 10A)
- PDE11A (phosphodiesterase 11A)
- PDE12 (phosphodiesterase 12)
- PDE1A (phosphodiesterase 1A)
- PDE1B (phosphodiesterase 1B)
- PDE1C (phosphodiesterase 1C)
- PDE2A (phosphodiesterase 2A)
- PDE3A (phosphodiesterase 3A)
- PDE3B (phosphodiesterase 3B)
- PDE4A (phosphodiesterase 4A)
- PDE4B (phosphodiesterase 4B)
- PDE4C (phosphodiesterase 4C)
- PDE4D (phosphodiesterase 4D)
- PDE5A (phosphodiesterase 5A)
- PDE6A (phosphodiesterase 6A)
- PDE6B (phosphodiesterase 6B)
- PDE6C (phosphodiesterase 6C)
- PDE6D (phosphodiesterase 6D)
- PDE6G (phosphodiesterase 6G)
- PDE6H (phosphodiesterase 6H)
- PDE7A (phosphodiesterase 7A)
- PDE7B (phosphodiesterase 7B)
- PDE8A (phosphodiesterase 8A)
- PDE8B (phosphodiesterase 8B)
- PDE9A (phosphodiesterase 9A)
- PPP2CA (protein phosphatase 2 catalytic subunit alpha)
- PPP2R2B (protein phosphatase 2 regulatory subunit Bbeta)
- RAF1 (Raf-1 proto-oncogene, serine/threonine kinase)
- RHOA (ras homolog family member A)
- SRC (SRC proto-oncogene, non-receptor tyrosine kinase)

Set: Seven transmembrane receptor signaling through beta-arrestin
